Nijmegen breakage syndrome
Homo sapiens, Orphanet rare diseases and associated genes

A rare, genetic chromosomal instability syndrome presenting at birth with microcephaly, dysmorphic facial features which become more noticeable with age, growth delay, recurring sinopulmonary infections and extremely high frequency of malignancies.

Identifier: ORPHA:647
Parent terms: is a Multiple congenital anomalies/dysmorphic syndrome-intellectual disability; is a Multiple congenital anomalies/dysmorphic syndrome without intellectual disability; is a Genetic multiple congenital anomalies/dysmorphic syndrome-intellectual disability; is a Polymalformative genetic syndrome with increased risk of developing cancer; is a Genetic multiple congenital anomalies/dysmorphic syndrome without intellectual disability; is a DNA repair defect other than combined T-cell and B-cell immunodeficiencies

Associated genes (1):
- NBN (nibrin): disease-causing germline mutation(s), PMID:20301355
